Organism: Homo sapiens
Source: Harmonizome dataset NURSA Protein Complexes
Set type: protein complex
Association: protein-protein complex associations by identification of protein in complex recovered using IP-MS
Measurement: protein complex by immuno-precipitation followed by mass spectrometry

Genes (111):
FHL3, SKIC8, COPG1, KIAA1958, MAP3K2, PHGDH, TRIM21, SSX2IP, TUBB6, CARM1, TMEM132E, RBBP4, EEF1A2, VIM, TUBB, CDC73, YWHAB, CCT2, NEK9, EPRS1, LEO1, LDHA, DDX5, SFN, TUBA1C,
DNAJA1, HSPA4, TRAF7, HSPA5, CAPZA2, HNRNPU, USP28, KIFC1, TSC22D4, CUX1, JAKMIP2, SHKBP1, EEF1A1, ACTG2, HSPA1L, RUVBL2, COMMD5, TRIP13, YWHAQ, THSD7A, PAF1, KARS1, HSPA8, RUVBL1, HNRNPK,
MATR3, FLNB, PTBP1, HSPB1, SPACA7, ANXA2, YWHAH, DDX17, CCT8, PCBP1, QARS, TUBB2A, RPL11, KPNB1, HSP90AB1, CCT4, CUL2, MAD1L1, TOP2A, LYZ, NRXN2, SCRIB, PRDX1, HSP90AA1, ZDHHC2,
YWHAG, CAPZA1, TARDBP, EIF4A2, PLOD2, API5, TUBB4B, KCTD3, CARMIL1, ACTG1, PPP1R13B, GAPDH, MAP3K3, HSPA6, HSPA1B, RPL8, CAPZB, MAP2K5, CTR9, HSPA2, DDB1, USP25, PCBP2, WRNIP1, SH3GL1,
YWHAE, MKKS, NRBP1, LRRK2, PFKP, NUMA1, YWHAZ, MSLNL, TUBA3E, FRYL, FHL2

Set: BL8568 (MAP3K2)
